# Human papillomavirus type 150 putative E7 product (gene: E7)

Organism: Homo sapiens
Source: Enrichr library Virus-Host PPI P-HIPSTer 2020
Set type: human proteins that interact, or are predicted to interact, with a virus or viral protein
Resource: http://phipster.org/

Genes (28):
ARHGEF4, ATM, BRCA1, CSNK2A1, DPPA5, EGFR, ELAVL1, ESR1, FN1, GRB2, HNRNPK, ITGA4, MSN, PCBP1, PCBP2, RAD23B, RB1, RBL1, RBL2, SMAD3, SQSTM1, SRC, SUMO1, SUMO2, TRIM28,
UBD, VARS1, VCAM1
